Structure: ABarappppp
Species: Caenorhabditis elegans
Database: WormBase anatomy annotations
Description: embryonic cell
Identifier: WBbt:0006094
Parent terms: is a embryonic cell

Genes expressed here (4):
- egl-18 (Putative transcription factor egl-18): WBPaper00004833
- elt-6 (Transcription factor elt-6): WBPaper00004833
- hcp-3 (Histone H3-like centromeric protein hcp-3): uncertain, WBPaper00005281
- nhr-2 (Nuclear hormone receptor family member nhr-2): uncertain, WBPaper00002779

Genes expressed here: WBPaper00040986 (4):
ceh-21 F21D5.9 myrf-2 zip-8

Genes expressed here: enriched, WBPaper00061340 (299):
tbb-4, kbp-2, cav-1, F02E9.3, efl-3, F21D9.11, asp-4, Y37E11AL.3, hcp-2, srh-145, hyls-1, M03B6.4, Y69A2AR.28, kbp-3, ceh-8, agr-1, fbxb-105, spe-57, Y106G6H.16, brd-1, C43D7.8, C39E9.12, hlh-14, cyb-1, R13A5.11,
mdt-18, unc-61, tofu-6, C09G4.4, air-1, Y47G6A.31, div-1, wdr-5.3, ttc-5, sdz-11, frpr-21, egl-1, coel-1, bath-38, tpxl-1, nyn-2, hmg-1.1, top-2, mel-28, rol-8, flh-3, C32B5.6, Y64G10A.7, pcn-1, brc-1,
rsa-1, swsn-2.2, set-1, fbxb-42, ZK1127.12, fzy-1, bmk-1, nop-1, plrg-1, M117.3, fbxb-111, htz-1, C16C4.18, his-60, C23H4.6, ect-2, snpc-1.1, fbxb-37, ung-1, gcna-1, pold-2, T02C1.2, sysm-1, lin-35, F09E5.7,
coh-1, Y17D7C.1, C24F3.2, mdt-30, sdc-3, E01G4.5, ndc-80, F43C11.6, mcm-4, mrp-6, gogo-1, srg-2, Y27F2A.8, W01A11.7, icp-1, nasp-1, igcm-1, unc-85, cdk-1, gkow-1, mis-12, F31B12.4, cpf-1, unc-84, rab-10,
wee-1.3, npp-16, C40A11.4, T16A1.10, ins-3, Y17D7C.6, mdt-20, rad-54.L2, fbxb-45, cyp-44A1, epg-8, C45B11.9, F33H2.3, T01G5.8, E02C12.11, T27A1.2, klp-19, unc-39, ceh-32, pif-1, fbxb-74, gon-4, csc-1, Y71F9AL.6, dyf-7,
ska-3, sgo-1, lipl-7, F26A3.1, ctf-8, Y58A7A.5, hil-2, hcp-1, uig-1, F37A4.2, ZK512.1, sws-1, skr-21, K07F5.16, pri-2, F28H6.8, M110.9, ugt-50, frm-2, hasp-1, fbxb-18, egl-43, zhit-1, him-1, C03B8.3,
frm-4, cks-1, smrn-1, ZK355.2, dex-1, fipr-26, K02B12.2, ttc-4, ins-2, JC8.4, fbxb-54, lsm-5, cank-26, mcm-7, lin-53, F22E5.20, C02B8.1, fbxb-43, sdz-9, C03B8.2, sas-7, cyd-1, C08F1.10, enu-3.1, Y50E8A.5,
F19G12.1, unc-59, clec-214, C04A11.2, T19B4.5, mes-4, swsn-9, icln-1, spig-12, vps-51, cdl-1, hil-3, acs-2, rnp-3, fbxb-66, atg-10, fbxb-85, ncbp-1, Y23H5A.2, pcaf-1, sdz-10, toe-2, pid-3, ces-2, F40F4.7,
F58D2.3, ccep-97, R04A9.9, knl-2, smu-2, capg-2, smc-4, pri-1, fbxc-18, air-2, ZK930.6, M01D1.12, cdt-1, cdc-25.1, F26F4.8, ncam-1, Y75B8A.18, Y53F4B.9, gmn-1, hlh-3, F53H1.4, clec-266, gpr-1, wapl-1, pole-4,
rsa-2, igcm-4, Y43F4B.10, sss-1, chat-1, F45E4.6, rpb-3, erh-2, cutl-16, rae-1, tost-1, rfc-3, igcm-3, F26A1.1, fbxo-11.2, F19G12.3, csa-1, sdz-4, T22C8.3, K08F4.3, unc-129, cutl-29, T23F6.3, skpt-1, chaf-2,
isw-1, ZC21.10, sart-3, kbp-4, his-24, lelo-3, hmg-6, dlc-3, T05B4.13, crim-1, fbxb-51, orc-4, C06E7.4, mdss-1, shc-2, AH9.3, ast-1, fbxb-44, cutl-20, ZK1127.3, fbxb-70, rabr-1, rgs-1, fbxb-50, cdh-12,
orc-5, elof-1, C50F4.6, aqp-6, fbxl-2, lin-17, ZK973.8, fbxb-100, mans-2, zyg-1, C32B5.18, Y47G6A.15, C27A7.5, fbxb-10, orc-1, mix-1, kmo-2, sas-5, W04A8.1, F54E7.9, sas-4, sox-2, spd-2, Y45G5AM.7
